Organism: Xenopus laevis
Source: Gene Ontology annotations
Aspect: biological process
Evidence codes: IEA electronic annotation

Genes annotated directly (1):
- nos1.L (nitric oxide synthase 1 L homeolog): acts upstream of or within, IEA

Further genes annotated to more specific terms (23):
agtr1.L, edn3.S, scn5a.L, chrm2.L, foxn4.S, adrb1.L, scn5a.S, htr1a.S, edn1.L, adra1a.L, edn1.S, edn2.S, adra1a.S, hrh1.S, adra2c.L, cacna1c.S, chrm2.S, gper1.S, agtr1.S, hrh1.L, cacna1s.S, adra1b.S, htr1a.L

GO term: regulation of blood circulation
Any process that modulates the frequency, rate or extent of blood circulation.
Identifier: GO:1903522
Parent terms: is a regulation of system process
Regulates: regulates blood circulation
Child terms with annotated genes: regulation of heart contraction (11); regulation of vasoconstriction (15); positive regulation of blood circulation (1)
